GTPase regulator activity
Schizosaccharomyces pombe, Gene Ontology annotations

Binds to and modulates the activity of a GTPase.

Identifier: GO:0030695
Parent terms: is a nucleoside-triphosphatase regulator activity
Child terms with annotated genes: guanyl-nucleotide exchange factor activity (53); GDP-dissociation inhibitor activity (5); GTPase inhibitor activity (1); GTPase activator activity (51)
Aspect: molecular function
Evidence codes: IBA biological aspect of ancestor; IDA direct assay; IEA electronic annotation; IGI genetic interaction

Genes annotated directly (7):
- dom34 (translation release factor eRF1 family protein): enables, IDA (has input hbs1; part of cytoplasmic translational termination) PMID:20890290
- SPOM_SPCC584.03C (GTPase regulator): enables, IBA
- erf1 (cytoplasmic translation release factor class I eRF1): enables, IDA (has input sup35; part of cytoplasmic translational termination) PMID:20890290
- hot13 (protein TIM chaperone): enables, IEA
- pxl1 (paxillin-like protein Pxl1): enables, IEA
- nrf1 (vacuolar transporter chaperone (VTC) complex, GTPase regulator subunit Nrf1): enables, IGI with cdc42 (has input cdc42) PMID:10628977
- SPOM_SPAC31A2.10 (Ran GTPase binding protein): enables, IBA

Further genes annotated to more specific terms (108):
alp1, arz1, aut12, bet3, bet5, bhd1, byr4, cdc16, cdc3, cnt5, cnt6, dss4, efc25, etd1, fnp1, gap1, gcn3, gdi1, gea1, gef1, gef2, gef3, git3, glo3, gyp1,
gyp10, gyp2, gyp3, gyp51, gyp7, iml1, lam2, mam2, mog1, mrs6, mug10, muk1, npg1, npr2, npr3, pim1, rdi1, rga1, rga10, rga2, rga3, rga4, rga5, rga6, rga7,
rga8, rga9, rgf1, rgf2, rgf3, rgp1, rgs1, ric1, ric8, rna1, rng2, sbh1, sbp1, scd1, sdo1, sec2, sec2302, sec231, sec71, sec72, sec73, sec74, spo13, spo14, spo7,
SPOM_SPAC1805.10, SPOM_SPAC18B11.11, SPOM_SPAC23D3.03C, SPOM_SPAC23D3.13C, SPOM_SPAC4G8.04, SPOM_SPAC824.09C, SPOM_SPBC1778.09, SPOM_SPBC215.01, SPOM_SPCC1620.12C, SPOM_SPCC297.05, SPOM_SPCC622.14, sro7, ste6, syt22, tbc1, tbc13, tef5, tif222, tif223, tif224, tif225, tif5, trs120, trs130, trs23,
trs65, tsc1, tsc2, tsf1, ucp3, vam6, vps901, yta4
